# SOX2 (SRY-box transcription factor 2)

Organism: Homo sapiens
Source: ChEA3 tissue library, upper GI
Content: genes co-expressed with the factor in samples of this tissue

Co-expressed genes (300):
CIMIP1, AGR3, RGS22, FXYD3, PSENEN, LDLRAD1, LRRC10B, DNAI1, FAM86JP, PLAC8, AL928654.7, SPMIP6, NME5, ARMC3, DTHD1, ZBBX, CIMAP1B, C11orf16, CCDC17, ANKRD66, DNAH9, ALG1L1P, RP1, CD164L2, CRIP1,
LRRC71, TMEM190, ADGB, CAPSL, AADAC, CES1, RP11-175P19.2, AC026348.1, DRC12, HSPE1P25, TMEM174, CAPS, KATNBL1P6, RP11-481N16.1, RSPH10B, TMEM231, CFAP126, LRRIQ1, DNAAF1, RPSAP9, PDCL3P4, RP11-229A12.2, EPB41L4B, NPM1P52, DNAH7,
ZNF859P, CIB4, SPAG6, STYXL2, CFAP100, CFAP47, CFAP276, CFAP210, SNTN, DRC2, SPATA6, MEF2B, RP11-175B9.2, BEST4, EFHC1, DNAH10, RSPH1, CDHR4, CCDC78, TPPP3, RFX2, CFAP91, MS4A8, PERP, UBXN10,
DYNLRB2, HYDIN, RP11-21M7.2, CLXN, RP11-569D9.5, SLC27A2, CCDC170, DRC3, RSPH9, AKAP9, ERLN, DYNC2H1, NEK5, RPL19P18, CMTM7, PRSS30P, SPINT2, FOXJ1, PTRH1, DLEC1, BBOF1, TMEM232, TTC23L, CDHR3, CIMAP3,
COMT, SMIM22, MAT1A, S100A6, ERICH3, TTC21A, KIF19, SLC16A6P1, RP11-340E6.1, CFAP44, RP11-467J12.4, LRRC23, MAPK15, KIF27, PRR7, DRC7, SPATA3, CFAP70, CIMIP2A, NEK10, CST6, FDXR, CEP126, CFAP96, ASXL2,
POU4F1, PIERCE2, USP50, HMGN3, ZNF204P, EPCAM, DIO1, RPL29P2, C7orf57, SLC9C2, PPP1R14C, CFAP73, FANK1, SELPLG, IRAG2, LPAR3, CFAP58, CFAP298, TMEM59, CFAP43, CLINT1, C22orf15, LOC102723475, KIF9, MORN5,
CFAP65, IRX3, S100A11, ODAD2, COG7, CFAP157, MSTO2P, ENPP5, UPK2, DNAH12, DPY30, RUVBL2, ZNF454, C19orf18, ROPN1L, VAMP8, SLPI, IFT57, MORN2, USP43, AK7, RPS23P10, IFT38, TMPRSS13, TP53AIP1,
DEFB1, AK9, CLDN10, ATP5IF1, SERF2, NTAN1P2, VWA3A, C8orf76, SCGB2A1, WDR54, TRAPPC8, CCDC33, CD24, IFT70A, MYO3A, TEKT4, SQLE, CFAP221, TM7SF2, TEKT3, DNAI4, RFX8, GAS2L2, ODF2L, CFAP300,
RNF43, KIAA0319, MB, CFAP90, SLC7A2, DRC4, DEUP1, TLR5, LKAAEAR1, TEKT1, PIERCE1, RPL12P8, TIPE1, CCDC190, CHCHD1, ZMYND10, HSPA1L, TNNI3, TFF3, ANKK1, RNASE4, SPAG1, PAX1, CFAP57, ECT2L,
KRT19, NME7, CFAP144, TSTD1, EVL, SH3GL3, RGPD2, DBI, CES4A, MAP9, AKAP14, CORO2A, SERAC1, DRC11, CCL15, SLAIN2, TSPAN6, BNIP3, SPATA18, KLF5, HSBP1, RP11-538P18.1, STYK1, ANKUB1, TTC34,
TMEM151B, DRC1, DNAI2, PIH1D2, FABP6, RLN2, CLDN9, TMEM138, HNF1B, OR10AE1P, RP11-318G8.2, HS3ST6, DNAH6, DYNC2I1, LYPD6B, KNDC1, MTREX, OTUD1, TEKT2, PTPRA, RBKS, SRSF4, TSNAXIP1, ANO7L1, DUSP18,
DYNLT1, CAPNS2, DZIP1L, CIMIP2C, C19orf33, ODAD4, DZIP3, SERINC5, RP11-444E17.6, HOGA1, NPHP1, CDS1, TOGARAM2, WEE2, RSPH3, GJB7, CMTM8, TSGA10, LRRC46, CLDN3, IFT27, DRAM2, NFE2L3P1, GOLGA8H, RFX3
